Phenotype: resistance to chemicals: increased (Dipropylenetriamine NONOate)
Species: Candida albicans SC5314
Database: Candida Genome Database phenotype annotations
Parent terms: is a resistance to chemicals: increased

Genes whose perturbation gives this phenotype (1):
- GLR1 (glutathione-disulfide reductase): null, homozygous diploid, classical genetics PMID:26039593
